Organism: Danio rerio
Source: Alliance of Genome Resources disease annotations
Evidence codes: IEA electronic annotation

Associated genes (1):
- hps4 (HPS4 biogenesis of lysosomal organelles complex 3 subunit 2): implicated via orthology, IEA based on HPS4 (Hsa), Hps4 (Mmu)

Disease: Hermansky-Pudlak syndrome 4
A Hermansky-Pudlak syndrome that has material basis in homozygous or compound heterozygous mutation in the HPS4 gene on chromosome 22q12.1.
Identifier: DOID:0060542
Synonyms: HPS4; HPS4-RELATED CONDITION
Parent terms: is a Hermansky-Pudlak syndrome
